positive regulation of mesenchymal cell apoptotic process
Mus musculus, Gene Ontology annotations

Any process that activates or increases the frequency, rate or extent of mesenchymal cell apoptotic process.

Identifier: GO:2001055
Parent terms: is a positive regulation of apoptotic process; is a regulation of mesenchymal cell apoptotic process
Regulates: positively regulates mesenchymal cell apoptotic process
Aspect: biological process
Evidence codes: IEA electronic annotation; IGI genetic interaction; IMP mutant phenotype; ISO sequence orthology

Genes annotated directly (4):
- Msx2 (msh homeobox 2): acts upstream of or within, IGI with Msx1 (positively regulates mesenchymal cell apoptotic process) PMID:19422820; IGI with Shh (positively regulates mesenchymal cell apoptotic process) PMID:19422820 | involved in, IEA
- Hoxa13 (homeobox A13): acts upstream of or within, IMP (positively regulates mesenchymal cell apoptotic process) PMID:12783783
- Pdcd10 (programmed cell death 10): involved in, ISO
- Msx1 (msh homeobox 1): acts upstream of or within, IGI with Msx2 (positively regulates mesenchymal cell apoptotic process) PMID:19422820; IGI with Shh (positively regulates mesenchymal cell apoptotic process) PMID:19422820 | involved in, IEA
